Organism: Homo sapiens
Source: DisGeNET, curated associations
Class: Disease or Syndrome

Associated genes (6):
- C3 (complement C3): score 0.50; CTD; 1 papers
- HLA-DQA1 (major histocompatibility complex, class II, DQ alpha 1): score 0.47; CTD; 1 papers
- ALB (albumin): score 0.39; CTD; 6 papers
- HLA-DRB1 (major histocompatibility complex, class II, DR beta 1): score 0.37; CTD; 1 papers
- APOA1 (apolipoprotein A1): score 0.30; CTD; 1 papers
- GAA (alpha glucosidase): score 0.30; CTD; 1 papers

Disease: Membranous glomerulonephritis
UMLS: C0017665
